Organism: Danio rerio
Source: Gene Ontology annotations
Aspect: biological process
Evidence codes: ISS sequence or structural similarity

Genes annotated directly (1):
- cftr (CF transmembrane conductance regulator): involved in, ISS

GO term: cellular response to forskolin
Any process that results in a change in state or activity of a cell (in terms of movement, secretion, enzyme production, gene expression, etc.) as a result of a forskolin stimulus.
Identifier: GO:1904322
Parent terms: is a cellular response to lipid; is a cellular response to alcohol; is a cellular response to ketone; is a response to forskolin
